common bile duct development
Danio rerio, ZFIN single-gene phenotypes, by affected structure or process

The progression of the common bile duct over time, from its formation to the mature structure. The common bile duct is formed from the joining of the common hepatic duct running from the liver, and the cystic duct running from the gallbladder. The common bile duct transports bile from the liver and gallbladder to the intestine.

Identifier: GO:0061009
Synonyms: bile duct development; CBD development
Parent terms: is a tube development; is a animal gross anatomical part developmental process; part of hepaticobiliary system development
Child terms with annotated genes: intrahepatic bile duct development (17)
Aspect: biological process

Genes whose perturbation gives this phenotype (2):
- cnr1 (cannabinoid receptor 1): (process quality) um14Tg + MO5-cnr1 ZDB-PUB-160218-3; (process quality) cnr1<zf679/zf679> (TU) ZDB-PUB-160218-3
- cnr2 (cannabinoid receptor 2): (process quality) um14Tg + MO2-cnr2 ZDB-PUB-160218-3; (process quality) cnr2<zf680/zf680> (TU) ZDB-PUB-160218-3

Further genes annotated to more specific terms (17):
ahcy, ankrd6b, arf6a, arf6b, atp6ap1b, atp6ap2, atp6v0d1, atp6v1aa, cay, dnmt1, mpi, prickle1a, rargb, rou, sox9b, vangl2, zeb2b
